microRNA set: GO0009253 peptidoglycan catabolic process
Species: Homo sapiens
Database: miEAA, miRWalk GO mature

microRNAs (2):
hsa-miR-16-5p, hsa-miR-335-5p
